# abnormal blood-cerebrospinal fluid barrier function

Organism: Mus musculus
Source: Mouse Genome Informatics, Mammalian Phenotype annotations of single-gene genotypes

anomaly in the function of the group of barriers and transport systems in the choroid plexus located in the lateral, third, and fourth brain ventricles that controls the entrance of substances into the cerebrospinal fluid from the blood

Genes whose perturbation gives this phenotype (2):
- Abcc4 (ATP-binding cassette, sub-family C member 4): Abcc4<tm1Jsch>/Abcc4<tm1Jsch> PMID:15314169
- Adgra2 (adhesion G protein-coupled receptor A2): Adgra2<tm1.2Bstc>/Adgra2<tm1.2Bstc> PMID:21421844

Identifier: MP:0006088
Synonyms: abnormal blood-CSF barrier
Parent terms: is a abnormal blood vessel physiology; is a abnormal nervous system physiology
